Organism: Homo sapiens
Source: CellMarker 2.0
Tissue: Eye
Condition: normal

Marker genes (2):
- CD83 (CD83 molecule): experiment (PMID 34783307)
- LAMP3 (lysosome associated membrane protein 3): experiment (PMID 34783307)

Cell type: Mature dendritic cell, Eye
Cell Ontology: CL:0000841
Papers: Intraocular dendritic cells characterize HLA-B27-associated acute anterior uveitis. eLife 2021 (PMID 34783307)
